Gene list: GOBP_CELLULAR_RESPONSE_TO_OSMOTIC_STRESS
Species: Homo sapiens
Database: MSigDB 2026.2.Hs, GO biological process
Description: cellular response to osmotic stress
Exact source: GO:0071470

Members (52):
- AKR1B1 (aldo-keto reductase family 1 member B)
- AQP1 (aquaporin 1 (Colton blood group))
- AQP5 (aquaporin 5)
- ARHGEF2 (Rho/Rac guanine nucleotide exchange factor 2)
- ATP1A1 (ATPase Na+/K+ transporting subunit alpha 1)
- CAB39 (calcium binding protein 39)
- CAPN3 (calpain 3)
- CASP1 (caspase 1)
- CASP3 (caspase 3)
- CLCN2 (chloride voltage-gated channel 2)
- CLN3 (CLN3 lysosomal/endosomal transmembrane protein, battenin)
- DDX3X (DEAD-box helicase 3 X-linked)
- EFHD1 (EF-hand domain family member D1)
- EPO (erythropoietin)
- ERRFI1 (ERBB receptor feedback inhibitor 1)
- FBP1 (fructose-bisphosphatase 1)
- FXYD2 (FXYD domain containing ion transport regulator 2)
- LETM1 (leucine zipper and EF-hand containing transmembrane protein 1)
- LRRC8C (leucine rich repeat containing 8 VRAC subunit C)
- LRRC8D (leucine rich repeat containing 8 VRAC subunit D)
- LRRC8E (leucine rich repeat containing 8 VRAC subunit E)
- MICU1 (mitochondrial calcium uptake 1)
- MLST8 (MTOR associated protein MLST8)
- MTOR (mechanistic target of rapamycin kinase)
- MYLK (myosin light chain kinase)
- NFAT5 (nuclear factor of activated T cells 5)
- NINJ1 (ninjurin 1)
- NLK (nemo like kinase)
- NLRP3 (NLR family pyrin domain containing 3)
- OXSR1 (oxidative stress responsive kinase 1)
- PKD2 (polycystin 2, transient receptor potential cation channel)
- PTGS2 (prostaglandin-endoperoxide synthase 2)
- PYCARD (PYD and CARD domain containing)
- RCSD1 (RCSD domain containing 1)
- RELB (RELB proto-oncogene, NF-kB subunit)
- RPTOR (regulatory associated protein of MTOR complex 1)
- SCN2A (sodium voltage-gated channel alpha subunit 2)
- SCN7A (sodium voltage-gated channel alpha subunit 7)
- SERPINB6 (serpin family B member 6)
- SLC12A6 (solute carrier family 12 member 6)
- SLC25A23 (solute carrier family 25 member 23)
- SLC2A1 (solute carrier family 2 member 1)
- SLC4A11 (solute carrier family 4 member 11)
- STK39 (serine/threonine kinase 39)
- TRPV3 (transient receptor potential cation channel subfamily V member 3)
- TRPV4 (transient receptor potential cation channel subfamily V member 4)
- TSPO (translocator protein)
- WNK1 (WNK lysine deficient protein kinase 1)
- WNK3 (WNK lysine deficient protein kinase 3)
- XRCC6 (X-ray repair cross complementing 6)
- YBX3 (Y-box binding protein 3)
- ZFP36L1 (ZFP36 like 1 zinc finger CCCH-type)
